Organism: Homo sapiens
Source: ChEA3 tissue library, skin
Content: genes co-expressed with the factor in samples of this tissue

Co-expressed genes (300):
CCT8L1P, OR2AP1, RP5-967N21.2, RP13-177J6.3, PGBP, ACTR3BP6, TSEN15P3, RP4-810F7.1, DEFB106A, ELOCP30, RP1-127L4.10, OR7A3P, MTND1P26, RP11-111G20.3, RP4-551E13.2, OR10T2, UBE2DNL, RP11-98P2.1, AC010141.4, KRT18P50, CTB-60E11.12, FAT1P1, CCR12P, SNRPGP1, CTD-2151A2.3,
MARK2P15, OR1B1, RP1-139D8.6, OPTC, AC127383.1, RP11-432M8.11, SULT1D1P, OR4A47, TULP3P1, SNX18P24, FKBP4P7, RP11-131M6.1, SPATA31A6, RP11-757O6.7, RP11-38O14.5, RBMY1J, MEIKIN, CORO7-PAM16, BOD1L2, C5orf67, NLRP2B, GARIN5B, AC104698.2, VDAC1P9, OR6C3,
AC005779.2, RP11-757O6.4, RARRES2P11, OR7E87P, RP11-74K11.1, GPR31, SLC22A24, RP11-577N1.2, KCNJ9, VN1R5, RP11-776A13.2, GAB4, SUMO2P15, FSCB, SLC6A18, OR4H12P, RP11-503I22.2, OR2T2, DUX4L17, SIGLEC21P, RP11-640A1.4, RP11-118M12.2, HLA-S, RP11-109E12.4, AP000567.27,
IGHVIII-20-2, OR51A9P, CLUHP8, SNAPC5P1, RP11-955H22.4, MTND5P4, AC005178.1, RP11-505P4.5, ADIG, OR4A2P, CTD-2027G2.1, SERPINA2, ADAM24P, CHMP1AP1, DEFB113, OR2B8, RNASE11, OR5AC4P, RP11-44N17.2, RP11-539D10.2, RP11-690C23.5, GUCY2GP, RP11-495P10.4, FTH1P27, TEKTL1,
MTND1P5, RBMXL2, RESP18, DUX4L33, C11orf40, AC103564.6, OR5AC1, HMGB3P13, RBPJL, NEUROD6, SLC9B1P4, RP11-179D22.1, RP11-174F8.1, RP11-536C10.19, OR52I1, RP11-242C24.3, SPATA31D2P, FIGLA, CEACAM16, IZUMO1R, CICP18, RP13-726E6.2, UROC1, FAM27E2, CTD-2501O3.2,
CICP19, ENO1P2, PTCHD3P2, OR8A1, C20orf202, OR51C4P, IGLL3P, HMGCLL1, QRSL1P2, RP11-698E18.1, CYP11B1, POLR3KP2, GNAT3, AC005014.5, EIF4BP4, MROH2B, OR10AD1, HAPLN2, RPS7P2, TM4SF5, TEX101, TARDBPP1, ARL2BPP2, TBXT, RP11-281P11.1,
ADAM21P1, WIZP1, THAP12P8, TRAV25, RP11-182E14.1, RP11-719L21.1, OR7E108P, OR52J2P, OR6C68, BTNL3, SLC7A15P, BANF2, DMRTC1B, AC092568.1, NPM2, RP11-474C8.3, RP11-25D10.2, PRPS1L1, RP11-810H18.1, MLNR, TSPY6P, FAM177A1P1, RBPJP2, SCGB1D4, RP11-485O14.1,
RP3-380C13.2, RPL31P40, CRIP1P2, MSGN1, GUSBP12, RP1-90J4.3, RP11-481L19.3, RP11-265D20.1, CRPP1, TNP1, OLIG2, IL27, LMX1A, OR4C12, CTC-311G1.2, BRWD1P2, MTND5P8, CH507-236L23.5, RP11-613H2.1, RP11-690C23.4, AF003529.2, DEFB135, HTR4, CCND2P1, WI2-2118C23.2,
OR52K1, CR848007.5, DUX4L34, HMGB3P32, RP11-807E13.3, SALL4P2, RPS3AP35, PFKFB1, RP11-693J15.3, CASR, OR4N2, ALLC, PABPC1P13, FAM30C, LHX3, RP11-272M24.2, ZNF101P1, OR6B1, MTND1P16, GAD2, RPSAP65, FAM90A8, RP11-77B22.1, RP11-17M15.2, ACTL7B,
IL4, TRIML1, RTEL1P1, PGLYRP2, RP11-402P6.13, RP5-934G17.6, PPP1R26P4, GRXCR2, RP13-395E19.4, MTND3P21, KRT18P2, FCAMR, NXPE2, RTP3, RP11-534P19.1, PIEZO1P2, CHIA, GPC5, FRMD7, KRT18P48, GPR151, ADAM3B, CICP16, DUX4L19, VWC2L,
SPATA31D3, DOCK11P1, RP11-62G11.1, CDK5R2, COL6A4P2, CROCC, RAP1GAP, NSG2, AC015688.3, ACSM5P1, MCF2L, PHB1P2, FCRL4, RP11-452K20.1, RP11-876N24.1, CT476828.20, AC006987.6, NKX2-2, RP11-1166P10.8, EBAG9P1, RP11-511I11.2, CICP3, AHSG, AC002069.6, USH1C,
CYP2G1P, NR1H4, CTC-507E2.2, COL24A1, RP11-666A1.4, KRT18P67, RP11-126O22.8, RP11-807H22.5, RP11-566K19.11, CYP2AB1P, CTD-2302E22.1, KRT90P, RPS17P8, IGBP1P3, KRT8P46, TBC1D3P2, RP11-136I13.2, AL358113.1, TMEM132E, PDX1, PHACTR1, SNX18P2, RP11-178L8.4, RP11-22B23.1, RFX6

Transcription factor: PAX2 (paired box 2)
